regulation of stress fiber assembly
Homo sapiens, Harmonizome dataset GO Biological Process Annotations 2025

Any process that modulates the frequency, rate or extent of the assembly of a stress fiber, a bundle of microfilaments and other proteins found in fibroblasts. (Gene Ontology, GO_0051492)

Link: http://amigo.geneontology.org/amigo/term/GO:0051492
Set type: biological process
Association: gene-biological process associations from curated gene annotations
Measurement: association by literature curation

Genes (76):
- ABL1 (ABL proto-oncogene 1, non-receptor tyrosine kinase)
- ACTG1 (actin gamma 1)
- ALMS1 (ALMS1 centrosome and basal body associated protein)
- AMOT (angiomotin)
- APOA1 (apolipoprotein A1)
- ARAP1 (ArfGAP with RhoGAP domain, ankyrin repeat and PH domain 1)
- ARHGAP28 (Rho GTPase activating protein 28)
- ARHGAP6 (Rho GTPase activating protein 6)
- ARHGEF10 (Rho guanine nucleotide exchange factor 10)
- ARHGEF10L (Rho guanine nucleotide exchange factor 10 like)
- ARHGEF15 (Rho guanine nucleotide exchange factor 15)
- ARHGEF18 (Rho/Rac guanine nucleotide exchange factor 18)
- ARHGEF5 (Rho guanine nucleotide exchange factor 5)
- ASAP3 (ArfGAP with SH3 domain, ankyrin repeat and PH domain 3)
- CARMIL1 (capping protein regulator and myosin 1 linker 1)
- CCDC88A (coiled-coil and HOOK domain protein 88A)
- CCN2 (cellular communication network factor 2)
- CD47 (CD47 molecule)
- CDC42 (cell division cycle 42)
- CGNL1 (cingulin like 1)
- CLASP1 (cytoplasmic linker associated protein 1)
- CLASP2 (cytoplasmic linker associated protein 2)
- DLC1 (DLC1 Rho GTPase activating protein)
- EPHA1 (EPH receptor A1)
- EVL (Enah/Vasp-like)
- F11R (F11 receptor)
- FERMT2 (FERM domain containing kindlin 2)
- FHOD1 (formin homology 2 domain containing 1)
- GPR65 (G protein-coupled receptor 65)
- INPP5K (inositol polyphosphate-5-phosphatase K)
- ITGB1BP1 (integrin subunit beta 1 binding protein 1)
- LIMCH1 (LIM and calponin homology domains 1)
- LIMK1 (LIM domain kinase 1)
- LPAR1 (lysophosphatidic acid receptor 1)
- MYOC (myocilin)
- NF2 (NF2, moesin-ezrin-radixin like (MERLIN) tumor suppressor)
- NRP1 (neuropilin 1)
- PFN1 (profilin 1)
- PFN2 (profilin 2)
- PHLDB2 (pleckstrin homology like domain family B member 2)
- PIK3R1 (phosphoinositide-3-kinase regulatory subunit 1)
- PKN1 (protein kinase N1)
- PKN2 (protein kinase N2)
- PPFIA1 (PPFI scaffold protein A1)
- PPM1E (protein phosphatase, Mg2+/Mn2+ dependent 1E)
- PPM1F (protein phosphatase, Mg2+/Mn2+ dependent 1F)
- PTGER4 (prostaglandin E receptor 4)
- PXDN (peroxidasin)
- RAPGEF3 (Rap guanine nucleotide exchange factor 3)
- RGCC (regulator of cell cycle)
- RHOA (ras homolog family member A)
- RHOC (ras homolog family member C)
- RHPN1 (rhophilin Rho GTPase binding protein 1)
- RHPN2 (rhophilin Rho GTPase binding protein 2)
- RNASE1 (ribonuclease A family member 1, pancreatic)
- ROCK1 (Rho associated coiled-coil containing protein kinase 1)
- ROCK2 (Rho associated coiled-coil containing protein kinase 2)
- S100A10 (S100 calcium binding protein A10)
- SERPINF2 (serpin family F member 2)
- SFRP1 (secreted frizzled related protein 1)
- SLC9A1 (solute carrier family 9 member A1)
- SLTM (SAFB like transcription modulator)
- SORBS3 (sorbin and SH3 domain containing 3)
- STMN1 (stathmin 1)
- SYNPO (synaptopodin)
- SYNPO2L (synaptopodin 2 like)
- TACSTD2 (tumor associated calcium signal transducer 2)
- TESK1 (testis associated actin remodelling kinase 1)
- TGFB3 (transforming growth factor beta 3)
- TGFBR1 (transforming growth factor beta receptor 1)
- TJP1 (tight junction protein 1)
- TMEFF2 (transmembrane protein with EGF like and two follistatin like domains 2)
- TPM1 (tropomyosin 1)
- TSC1 (TSC complex subunit 1)
- WAS (WASP actin nucleation promoting factor)
- WASF2 (WASP family member 2)
